# glycerol-3-phosphate biosynthetic process

Organism: Homo sapiens
Source: Gene Ontology annotations
Aspect: biological process
Evidence codes: IBA biological aspect of ancestor; IDA direct assay; IEA electronic annotation; IMP mutant phenotype; ISS sequence or structural similarity

The chemical reactions and pathways resulting in the formation of glycerol-3-phosphate, a phosphoric monoester of glycerol.

Genes annotated directly (6):
- GK (glycerol kinase): involved in, IDA PMID:15845384; IDA PMID:37021775; IMP PMID:8651297; IBA
- GK2 (glycerol kinase 2): involved in, IBA
- GK3 (glycerol kinase 3): involved in, IBA
- GK5 (glycerol kinase 5): involved in, ISS; IBA; IEA
- PCK2 (phosphoenolpyruvate carboxykinase 2, mitochondrial): involved in, ISS; IEA
- SLC25A35 (solute carrier family 25 member 35): involved in, ISS; IEA

Identifier: GO:0046167
Synonyms: glycerol-3-phosphate anabolism; glycerol-3-phosphate biosynthesis; glycerol-3-phosphate formation; glycerol-3-phosphate synthesis
Parent terms: is a glycerol-3-phosphate metabolic process; is a organophosphate biosynthetic process; is a carbohydrate derivative biosynthetic process
